Organism: Homo sapiens
Source: Harmonizome dataset GeneRIF Biological Term Annotations
Set type: biological term
Association: gene-biological term associations from literature-supported statements describing functions of genes
Measurement: association by literature curation

Genes (7):
- EGFR (epidermal growth factor receptor)
- ERBB2 (erb-b2 receptor tyrosine kinase 2)
- LPL (lipoprotein lipase)
- MYCN (MYCN proto-oncogene, bHLH transcription factor)
- PAX8 (paired box 8)
- PPARG (peroxisome proliferator activated receptor gamma)
- TP53 (tumor protein p53)

Set: aneusomy
